Organism: Homo sapiens
Source: Enrichr library DisGeNET
Set type: genes associated with a disease
Resource: https://www.disgenet.org

Genes (9):
- CCL2 (C-C motif chemokine ligand 2)
- FLI1 (Fli-1 proto-oncogene, ETS transcription factor)
- G6PD (glucose-6-phosphate dehydrogenase)
- IFNG (interferon gamma)
- IL17A (interleukin 17A)
- IL32 (interleukin 32)
- IL6 (interleukin 6)
- MMP1 (matrix metallopeptidase 1)
- TNF (tumor necrosis factor)

Gene list: Infection by Leishmania braziliensis
